ICA1L (Homo sapiens): relations recorded in curated interaction databases

ICA1L interacts with DPY30 (IntAct/BioGRID) [PMID 32296183]; FGFR3 (IntAct) [PMID 32814053]; GCC1 (IntAct/BioGRID) [PMID 32296183]; GFAP (IntAct) [PMID 32814053]; GRIN2C (IntAct) [PMID 32814053]; HGS (IntAct/BioGRID) [PMID 32296183]; HNRNPL (BioGRID) [PMID 28611215]; HRAS (IntAct) [PMID 32814053]; JPH3 (IntAct) [PMID 32814053]; KIFC3 (IntAct/BioGRID) [PMID 25416956]; KLF11 (IntAct) [PMID 32814053]; KRT27 (IntAct/BioGRID) [PMID 32296183]; LMO2 (IntAct/BioGRID) [PMID 32296183]; MTDH (BioGRID) [PMID 22199357]; NUP58 (IntAct) [PMID 32814053]; PICK1 (IntAct/BioGRID) [PMID 26186194, 28514442, 33961781]; RCOR3 (IntAct/BioGRID) [PMID 32296183]; TNPO3 (IntAct/BioGRID) [PMID 32296183].